joints
Homo sapiens, Harmonizome dataset GeneRIF Biological Term Annotations

Set type: biological term
Association: gene-biological term associations from literature-supported statements describing functions of genes
Measurement: association by literature curation

Genes (69):
ADORA2A ADORA3 B2M BSG CALR CCL13 CCL2 CCL3 CCL5 CCN2 CCR4 CCR5 CD27 CD44 CFTR CLU COMP CPA6 CXCL14 CXCL8 CXCR3 DEFB4A ERRFI1 ESR1 FAS
FASLG FOXP3 GDF5 HEXD HFE HLA-E HMGB1 HMOX1 HSPA5 HYAL1 ICOS IGK IL17A IL1B IL33 IL6 MATN3 MIF MKX MMP1 MMP3 MMP9 NGF NOD2 NTRK1
OSM PLA2G4A RAD51 RETN S100A8 S100A9 SPP1 TERT TGFB1 TLR2 TLR4 TNC TNF TNFRSF11B TNFRSF1A TNFSF11 TNFSF13 TREM1 ZAP70
